# G-quadruplex unwinding activity

Organism: Saccharomyces cerevisiae S288C
Source: Gene Ontology annotations
Aspect: molecular function
Evidence codes: IDA direct assay; IEA electronic annotation

Unwinding G-quadruplex structures in nucleic acids. A G-quadruplex is a specialized structure formed in DNA/RNA when sequences rich in guanine (G) assemble into a unique four-stranded arrangement.

Genes annotated directly (1):
- PIF1 (DNA helicase PIF1): contributes to, IDA PMID:23657261 | enables, IEA

Identifier: GO:0160225
Synonyms: G-quadruplex resolving activity; G4 unwinding activity
Parent terms: is a catalytic activity, acting on a nucleic acid
